Gene set: DETROIT562_UPPER_AERODIGESTIVE_TRACT
Species: Homo sapiens
Database: Harmonizome dataset CCLE Cell Line Proteomics
Description: Oropharynx Squamous Cell Carcinoma cell line (Cancer Cell Line Encyclopedia)
Link: https://depmap.org/portal/cell_line/DETROIT562_UPPER_AERODIGESTIVE_TRACT
Set type: cell line
Association: gene-cell line associations by differential expression of genes across cell lines
Measurement: protein expression by mass spectrometry

Genes (331):
MIPOL1, DYM, KCTD15, MICAL1, CHMP7, PRPSAP2, PBLD, LZTS1, UGT1A10, UHRF1, TIMELESS, SLC25A17, UBE2R2, IPO8, ZNF787, PDE12, GFOD2, GCAT, AP1S2, NAT1, RMND5A, CTDSPL, BACE2, BET1L, PHF23,
MYL4, PHAX, RRM2, DAPK3, FHIP2A, TRIM23, TMX3, BRAT1, PANK4, CYB561A3, HERC1, SNRNP200, PRR14L, PPP2R5B, ARL13B, SNRPG, POLR2H, ADIPOR1, ARL6IP6, CDCA7, AKR7A2, GMFG, ITPKB, PRKCSH, ARHGEF11,
UQCR10, UBQLN4, BANF1, FCGRT, C5orf24, POM121C, DR1, CYLD, PNMA1, SACK1F, LUZP1, MRPL43, HSPE1, TLN1, ATP5F1C, MTREX, FAM76A, RRAGD, LPGAT1, NUBP2, COPS8, FANCD2, SS18L1, TYW5, ANKLE2,
PPP6C, NUP155, HAT1, HNRNPH1, MLLT10, SUCO, MRGBP, RNPEP, SINHCAF, TUBA1B, RBCK1, FAM219A, HSPA1A, INTS2, TMED2, POLDIP2, RAVER2, CBLB, S100A4, NUDT6, RUFY2, DNAL1, ZNF655, MYLK, UBE2K,
CDV3, MDH2, PIP5K1C, NAV2, ZNF326, ALKBH2, TXN, ITPR3, PARG, SESN2, PTEN, HAUS2, RNGTT, CACTIN, ZC3H13, GEMIN5, MYL6, HTATSF1, FAM111A, DPY19L1, TGFB1I1, ST3GAL4, GPN1, XRN2, GFER,
SFXN5, FAM204A, SS18, PSMD13, PRPF8, NPTN, ADIRF, ABCF2, FHIP1B, SLIT2, TM7SF2, CEP164, PSG3, BLVRB, BLOC1S1, OXNAD1, DAP, AAK1, ERRFI1, POF1B, NAPA, WDR26, OFD1, EMD, KANSL2,
PTPN23, TXLNG, NEK1, WIPI1, RPS27A, N4BP1, CDK10, ATP2A3, NOP56, LMO7, NCOA2, ACBD6, AFP, ABCA1, ANKRD28, GALE, HECA, SMAD4, RIPK2, ITPKC, RPL6, SYNM, MYADM, TGS1, SIPA1L1,
DPP3, SRSF8, NAA30, EFCAB7, CCDC9, BOD1L1, PUF60, BOD1, TRIP10, ZKSCAN1, EPRS1, IWS1, PPFIA1, C19orf33, NECTIN2, MACROH2A1, CSTA, DOLK, TRIM28, TTLL12, NPTXR, FSTL3, SGF29, MESD, MTERF1,
CAMK1D, ABI1, PRSS8, DLG1, ANKIB1, MACC1, ADCY9, ZNF460, UNG, CLIP1, FARSB, CDC5L, KMT5A, RAMAC, PCID2, VAMP4, RPS6KA2, MRE11, TESC, RBM18, HLA-C, C1orf50, TSPYL5, SCRN1, ZNF292,
DGCR8, NCS1, CDK1, PALMD, CLASP1, CPPED1, CEP76, RPS6KC1, DTX3L, BYSL, GHDC, NME7, PPP1R8, ANKZF1, ATXN2L, AMPD2, MAP2K4, ASNSD1, SCFD2, PIGA, BCL2L11, ARPC2, MRPL47, PTPRJ, PI4KB,
RBM33, RPF2, ZNF445, PTPRE, WDR4, ATP23, CLOCK, MPHOSPH6, FPGT, CADPS, TRMT1, PABPN1, NUCB1, NCK1, NUDT3, RNF145, ATP6V1E1, CIT, TAF5, HMGXB3, PITPNB, GNG4, C14orf93, GPATCH8, SIRPA,
SERPINF2, PGM2, SLCO3A1, PIK3AP1, STX7, ITGA2, ADRM1, ALDH7A1, CEP128, SEPHS2, SHTN1, TNFRSF12A, HSPA9, CCDC150, SNX19, RPS11, PON3, NOS3, LYSMD3, TCTN3, TAF1C, TRIM33, WDR7, DTD1, RTL8C,
SEPTIN3, TP53I3, SLC39A14, EIF4A1, ADSL, TM2D3, ALDH1A3, MTCL1, ZNF608, GSPT2, DDX11, SEPTIN8, ARFGAP2, MTCL2, GAB1, NCAPH2, GUSB, BOLA2, TTC5, HNRNPR, FYN, GLIPR2, DMD, PUM2, SLC27A3,
PPP2R2A, ZCRB1, HKDC1, SSB, DNAJC17, DDX46
